Organism: Homo sapiens
Source: Harmonizome dataset HMDB Metabolites of Enzymes
Set type: metabolite
Association: protein-metabolite associations by manual literature curation
Measurement: association by literature curation

Genes (34):
APOA1, APOA4, APOA5, APOB, APOC3, APOE, CD36, CEL, CES1, CETP, CPT1A, CPT1B, CPT2, DGAT1, DGAT2, LIPA, LIPC, LIPE, LIPF, LIPG, LPL, MGLL, MOGAT1, MOGAT2, MOGAT3,
MTTP, P4HB, PLB1, PNLIP, PNLIPRP1, PNLIPRP2, PNPLA3, PNPLA4, SLC27A1

Set: TG(16:1(9Z)/18:3(6Z,9Z,12Z)/20:2n6)
Link: http://www.hmdb.ca/metabolites/HMDB48774
